cone matrix sheath
Bos taurus, Gene Ontology annotations

A biochemically and structurally distinct domain of the retinal interphotoreceptor matrix that is specifically associated with cone photoreceptor cell inner and outer segments.

Identifier: GO:0090658
Parent terms: is a cellular anatomical structure; part of interphotoreceptor matrix
Aspect: cellular component
Evidence codes: IBA biological aspect of ancestor

Genes annotated directly (1):
- RBP3 (retinol binding protein 3): is active in, IBA
